# coated vesicle (GO:0030135)

Organism: Drosophila melanogaster
Source: FlyEnrichr library GO Cellular Component 2018
Set type: genes annotated to a Gene Ontology cellular component

Genes (33):
Hip1, deltaCOP, ergic53, loj, Lerp, Yif1, eca, bai, CG31787, AP-1-2beta, Sec23, Sec5, CG8176, CG7011, Gga, opm, CG32069, Ack, p24-2, p24-1, AP-1mu, CG4293, Sec31, Clc, yl,
CG9308, PAPLA1, CG5510, Chc, CG18659, Vti1a, CHOp24, AP-1gamma
